microRNA set: Lung cancer
Species: Mus musculus
Database: miEAA, MNDR precursor

microRNAs (8):
mmu-mir-130a, mmu-mir-136, mmu-mir-143, mmu-mir-146b, mmu-mir-192, mmu-mir-31, mmu-mir-376a, mmu-mir-377
